Organism: Candida albicans SC5314
Source: Gene Ontology annotations
Aspect: molecular function
Evidence codes: IBA biological aspect of ancestor; IEA electronic annotation

Genes annotated directly (3):
- MMD1 (isoleucine biosynthesis protein): enables, IBA
- AAH1: enables, IEA
- CAALFM_C203360WA: enables, IEA

Further genes annotated to more specific terms (8):
CAALFM_C108140WA CAALFM_C114310WA CAALFM_C201510CA CAALFM_C406860CA CAALFM_C700130WA FCA1 GDA100 NAG1

GO term: deaminase activity
Catalysis of the removal of an amino group from a substrate, producing a substituted or nonsubstituted ammonia (NH4+/NH2R).
Identifier: GO:0019239
Parent terms: is a hydrolase activity, acting on carbon-nitrogen (but not peptide) bonds
Child terms with annotated genes: adenine deaminase activity (1); adenosine deaminase activity (3); cytidine deaminase activity (1); cytosine deaminase activity (1); dCMP deaminase activity (1); glucosamine-6-phosphate deaminase activity (1); diaminohydroxyphosphoribosylaminopyrimidine deaminase activity (1); guanine deaminase activity (1); adenosine-phosphate deaminase activity (1)
